# protein O-acetylglucosaminyltransferase activity

Organism: Danio rerio
Source: Gene Ontology annotations
Aspect: molecular function
Evidence codes: IBA biological aspect of ancestor; IEA electronic annotation

Catalysis of the reaction: UDP-N-acetyl-D-glucosamine + [protein]-L-serine = UDP + [protein]-3-O-(N-acetyl-D-glucosaminyl)-L-serine, or UDP-N-acetyl-D-glucosamine + [protein]-L-threonine = UDP + [protein]-3-O-(N-acetyl-D-glucosaminyl)-L-threonine.

Genes annotated directly (3):
- eogt (EGF domain specific O-linked N-acetylglucosamine transferase): enables, IEA
- ogt.2 (O-linked N-acetylglucosamine (GlcNAc) transferase, tandem duplicate 2): enables, IEA
- pomgnt2 (protein O-linked mannose N-acetylglucosaminyltransferase 2 (beta 1,4-)): enables, IBA

Identifier: GO:0097363
Synonyms: O-GlcNAc transferase; O-linked N-acetylglucosaminyltransferase; OGTase; protein O-GlcNAc transferase activity; UDP-N-acetyl-D-glucosamine:protein-O-beta-N-acetyl-D-glucosaminyl transferase
Parent terms: is a acetylglucosaminyltransferase activity; is a catalytic activity, acting on a protein
